# positive regulation of protein localization to cell cortex

Organism: Bos taurus
Source: Gene Ontology annotations
Aspect: biological process
Evidence codes: IEA electronic annotation; ISS sequence or structural similarity

Any process that activates or increases the frequency, rate or extent of protein localization to cell cortex.

Genes annotated directly (3):
- EPB41 (erythrocyte membrane protein band 4.1): involved in, ISS
- GNAI1 (G protein subunit alpha i1): involved in, IEA; ISS
- EPB41L2 (erythrocyte membrane protein band 4.1 like 2): involved in, IEA

Identifier: GO:1904778
Synonyms: positive regulation of protein localisation to cell cortex; up regulation of protein localisation to cell cortex; up regulation of protein localization to cell cortex; up-regulation of protein localisation to cell cortex; up-regulation of protein localization to cell cortex; upregulation of protein localisation to cell cortex
Parent terms: is a positive regulation of protein localization to cell periphery; is a regulation of protein localization to cell cortex
Regulates: positively regulates protein localization to cell cortex
